Organism: Homo sapiens
Source: Harmonizome dataset CTD Gene-Chemical Interactions
Set type: chemical
Association: gene-chemical associations by manual literature curation
Measurement: association by literature curation

Genes (19):
CCNE1 TOP2A RELA MPO CCND1 IL10 TNF HMOX1 BCL2 NFE2L2 TP53 AFP IFNG IL6 CDK4 CDKN1A CAT IL1B NOX4

Gene list: thymoquinone
Link: http://ctdbase.org/detail.go?type=chem&acc=C003466
